# Dense core granule

Organism: Homo sapiens
Source: Enrichr library Jensen COMPARTMENTS
Set type: proteins located in a subcellular compartment
Resource: http://compartments.jensenlab.org/

Genes (11):
ADAM8, CRHBP, MYRIP, NCS1, SCG2, SOD1, SYT1, SYT5, SYT7, SYT9, VPS13A
